MECR
Homo sapiens, miEAA, NPInter precursor

microRNAs (4):
hsa-mir-107, hsa-mir-206, hsa-mir-216b, hsa-mir-6807
